Organism: Mus musculus
Source: miEAA, GO Annotations indirect mature

microRNAs (43):
- mmu-miR-106a-5p
- mmu-miR-106b-5p
- mmu-miR-1199-5p
- mmu-miR-125b-5p
- mmu-miR-1264-3p
- mmu-miR-129-5p
- mmu-miR-17-5p
- mmu-miR-1896
- mmu-miR-1900
- mmu-miR-193a-3p
- mmu-miR-193b-3p
- mmu-miR-1958
- mmu-miR-1971
- mmu-miR-1981-5p
- mmu-miR-20a-5p
- mmu-miR-20b-5p
- mmu-miR-26a-5p
- mmu-miR-291a-3p
- mmu-miR-294-3p
- mmu-miR-295-3p
- mmu-miR-297a-5p
- mmu-miR-297b-5p
- mmu-miR-297c-5p
- mmu-miR-302a-3p
- mmu-miR-302b-3p
- mmu-miR-302d-3p
- mmu-miR-3069-5p
- mmu-miR-30e-5p
- mmu-miR-3110-5p
- mmu-miR-329-3p
- mmu-miR-340-5p
- mmu-miR-3471
- mmu-miR-350-3p
- mmu-miR-362-3p
- mmu-miR-362-5p
- mmu-miR-450b-5p
- mmu-miR-466i-3p
- mmu-miR-466q
- mmu-miR-5123
- mmu-miR-5125
- mmu-miR-5134-5p
- mmu-miR-686
- mmu-miR-93-5p

microRNA set: nuclear membrane reassembly (GO:0031468)
